citrulline biosynthetic process
Homo sapiens, Harmonizome dataset GO Biological Process Annotations

The chemical reactions and pathways resulting in the formation of citrulline, N5-carbamoyl-L-ornithine, an alpha amino acid not found in proteins. (Gene Ontology, GO_0019240)

Link: http://amigo.geneontology.org/amigo/term/GO:0019240
Set type: biological process
Association: gene-biological process associations from curated gene annotations
Measurement: association by literature curation

Genes (8):
- ALDH18A1 (aldehyde dehydrogenase 18 family member A1)
- CPS1 (carbamoyl-phosphate synthase 1)
- OTC (ornithine transcarbamylase)
- PADI1 (peptidyl arginine deiminase 1)
- PADI2 (peptidyl arginine deiminase 2)
- PADI3 (peptidyl arginine deiminase 3)
- PADI4 (peptidyl arginine deiminase 4)
- PADI6 (peptidyl arginine deiminase 6)
